Organism: Homo sapiens
Source: Harmonizome dataset Pathway Commons Protein-Protein Interactions
Set type: interacting protein
Association: protein-protein associations from low-throughput or high-throughput protein-protein interaction data
Measurement: association by data aggregation

Genes (8):
- FAP (fibroblast activation protein alpha)
- UBD (ubiquitin like modifier D)
- EWSR1 (EWS RNA binding protein 1)
- NPR1 (natriuretic peptide receptor 1)
- DPP4 (dipeptidyl peptidase 4)
- NPR3 (natriuretic peptide receptor 3)
- HDAC4 (histone deacetylase 4)
- NPR2 (natriuretic peptide receptor 2)

Gene set: NPPB
natriuretic peptide B. This gene is a member of the natriuretic peptide family and encodes a secreted protein which functions as a cardiac hormone. The protein undergoes two cleavage events, one within the cell and a second after secretion into the blood. The protein's biological actions include natriuresis, diuresis, vasorelaxation, inhibition of renin and aldosterone secretion, and a key role in cardiovascular homeostasis. A high concentration of this protein in the bloodstream is indicative of heart failure. The protein also acts as an antimicrobial peptide with antibacterial and antifungal activity. Mutations in this gene have been associated with postmenopausal osteoporosis. [provided by RefSeq, Nov 2014] (NCBI Entrez Gene Database, 4879)
Link: http://www.ncbi.nlm.nih.gov/gene/4879
